Primary Ciliary Dyskinesia
Homo sapiens, DisGeNET, all sources

UMLS: C4551720
Class: Disease or Syndrome

Score 0.3 or more (47):
DNAI1, DNAAF3, DNAAF11, DNAH9, DRC4, ODAD1, DNAAF19, CFAP300, DRC2, CFAP298, GAS2L2, DNAH5, DNAH11, CCDC40, RSPH1, RSPH9, ZMYND10, CCDC39, RPGR, DNAI2, ODAD3, DNAAF1, DNAAF6, RSPH4A, FOXJ1,
DNAH1, DNAAF5, ODAD2, SPEF2, DRC1, DNAAF4, CFAP221, DNAJB13, SPAG1, OFD1, CCNO, STK36, HYDIN, DNAAF2, ODAD4, DNAL1, RSPH3, MCIDAS, RPGRIP1L, IFT122, INPP5E, LRRC56

Score below 0.1, mostly text-mined (113):
CDR2 PCBD1 SLC22A5 CDR2L AK7 CFTR NME8 CDR1 ETFDH MBL2 NT5E AGTPBP1 ACVR2B ADRB2 BCL2 C5AR1 CA8 CAMP RUNX1T1 CD19 MS4A1 CD40 CDKN2A CDO1 CEL
AKR1C4 COX8A CREB1 CREBBP CRP DNAH6 DNAH8 EIF4E ERBB2 ETFA FPR1 NR3C1 HLA-DQA1 HLA-DRB1 HSPA4 HSPA5 HSP90AA1 HTC2 ICAM1 IL6 CXCL8 CXCR2 KIFC1 MLN NCAM1
NOTCH3 PPARG PROC PTPRC OPN1LW RELA RFX1 CCL2 SDC1 SLC22A4 SNRPB SYT1 DYNLT2 TNF TP53 TPO TXN ZIC1 ZIC2 NME5 KIAA0319 CREB3 POSTN CBX1 SLC27A5
DPCD ACOT11 LDLRAP1 SIT1 POLL NME7 MBL3P TRAT1 NTM CDON IBD5 CMPK1 KRT20 DNAH3 CHD7 PAG1 DNAH7 PCBP4 PNPLA2 WDR19 NOD2 GORASP1 WNK1 SCD5 CD276
RSPH6A TEKT1 PARP9 ZIC4 TRIM9 CMPK2 RBM45 IL23R TUBB COPD POC1B LINC01194 TRIM67
